Organism: Schizosaccharomyces pombe
Source: Gene Ontology annotations
Aspect: cellular component
Evidence codes: IBA biological aspect of ancestor

Genes annotated directly: part of, IBA (10):
med6, med7, med14, med20, pmc4, med8, srb4, rox3, med18, med31

GO term: core mediator complex
A protein complex that interacts with the carboxy-terminal domain of the largest subunit of RNA polymerase II and plays an active role in transducing the signal from a transcription factor to the transcriptional machinery. The core mediator complex has a stimulatory effect on basal transcription, and contains most of the same subdomains as the larger form of mediator complex -- a head domain comprising proteins known in Saccharomyces as Srb2, -4, and -5, Med6, -8, and -11, and Rox3 proteins; a middle domain comprising Med1, -4, and -7, Nut1 and -2, Cse2, Rgr1, Soh1, and Srb7 proteins; and a tail consisting of Gal11p, Med2p, Pgd1p, and Sin4p -- but lacks the regulatory subcomplex comprising Ssn2, -3, and -8, and Srb8 proteins. Metazoan core mediator complexes have similar modular structures and include homologs of yeast Srb and Med proteins.
Identifier: GO:0070847
Synonyms: C mediator complex; S mediator complex
Parent terms: is a RNA polymerase II transcription regulator complex
